Relations of Homo sapiens RNF20 in curated interaction databases, through Pathway Commons

RNF20 interacts with ABRAXAS2 (IntAct) [PMID 19214193]; ACTC1 (BioGRID) [PMID 30890647]; AGR2 (BioGRID) [PMID 30575818]; AIRIM (IntAct/BioGRID) [PMID 32296183]; AKT1 (BioGRID) [PMID 35831314]; ALYREF (BioGRID) [PMID 35831314]; AMOTL2 (IntAct/BioGRID) [PMID 25416956, 31515488, 32296183]; AR (IntAct/BioGRID) [PMID 22155569, 33640491, 34585037, 35785414]; ARHGAP24 (BioGRID) [PMID 36168627]; ATM (BioGRID) [PMID 21362549]; BABAM1 (IntAct) [PMID 19214193]; BAG4 (IntAct/BioGRID) [PMID 25640309]; BBLN (BioGRID) [PMID 35271311]; BIRC3 (BioGRID) [PMID 30948266]; BRAP (BioGRID) [PMID 35831314]; BRCA1 (BioGRID) [PMID 34591612]; BRCC3 (BioGRID) [PMID 35831314]; BRD4 (BioGRID) [PMID 31239290, 32416067]; BRK1 (IntAct/BioGRID) [PMID 32814053, 33961781]; C9orf78 (BioGRID) [PMID 35241646]; CAND1 (BioGRID) [PMID 35831314]; CAPZA1 (BioGRID) [PMID 35831314]; CAPZB (BioGRID) [PMID 35831314]; CBR1 (DIP) [PMID 21209336]; CCDC85A (BioGRID) [PMID 33961781].
RNF20 interacts with CDC5L (IntAct) [PMID 31413325]; CDC73 (IntAct/BioGRID) [PMID 22021426, 27462432, 32296183]; CDK8 (IntAct/BioGRID) [PMID 29568061]; CDK9 (BioGRID) [PMID 24837678]; CDKN2B (BioGRID) [PMID 23718855]; CFAP184 (BioGRID) [PMID 33961781]; CHEK2 (IntAct/BioGRID) [PMID 25640309]; CIAPIN1 (BioGRID) [PMID 26344197]; CMTR1 (BioGRID) [PMID 26344197]; CNOT9 (BioGRID) [PMID 29395067]; COG6 (IntAct/BioGRID) [PMID 28514442, 33961781]; COPS2 (IntAct) [PMID 19214193]; COPS3 (IntAct) [PMID 19214193]; COPS4 (IntAct) [PMID 19214193]; COPS5 (IntAct) [PMID 19214193]; COPS6 (IntAct) [PMID 19214193]; COPS7A (IntAct) [PMID 19214193]; COPS8 (IntAct) [PMID 19214193]; CPSF1 (BioGRID) [PMID 29395067]; CSDE1 (BioGRID) [PMID 35831314]; CSE1L (DIP) [PMID 21209336]; CTU1 (DIP) [PMID 21209336]; CUL3 (BioGRID) [PMID 35563538]; DCUN1D1 (BioGRID) [PMID 35831314]; DDB1 (IntAct) [PMID 19214193].
RNF20 interacts with DDX6 (DIP) [PMID 21209336]; DIAPH1 (BioGRID) [PMID 35831314]; DIS3L (BioGRID) [PMID 34133714]; DISC1 (BioGRID) [PMID 33961781]; DNAJB6 (BioGRID) [PMID 33961781]; DSN1 (IntAct/BioGRID) [PMID 26186194, 28514442, 33961781]; EEF1D (BioGRID) [PMID 30649429]; EFTUD2 (BioGRID) [PMID 28515276]; EHMT2 (BioGRID) [PMID 33364200]; ELOC (BioGRID) [PMID 35831314]; ELP1 (DIP) [PMID 21209336]; FAM117B (BioGRID) [PMID 35271311]; FBH1 (BioGRID) [PMID 37230987]; FBXL19 (BioGRID) [PMID 28453857]; FBXO4 (BioGRID) [PMID 35831314]; FBXO7 (BioGRID) [PMID 27503909, 35831314]; FGFR4 (IntAct/BioGRID) [PMID 25640309]; FHIP2A (IntAct) [PMID 34882091]; FLNB (BioGRID) [PMID 35831314]; FOXC1 (BioGRID) [PMID 34551306]; G0S2 (BioGRID) [PMID 33961781]; GBA1 (IntAct/BioGRID) [PMID 26496610]; GFRA1 (BioGRID) [PMID 35831314]; GTF2E2 (IntAct/BioGRID) [PMID 28514442, 33961781]; H1-2 (IntAct/BioGRID) [PMID 30021884].
RNF20 interacts with H2AC18 (BioGRID) [PMID 21443952]; H2AC19 (BioGRID) [PMID 21443952]; H2AC20 (BioGRID) [PMID 21443952]; H2AC4 (BioGRID) [PMID 37633270]; H2AC8 (BioGRID) [PMID 37633270]; H2AX (IntAct) [PMID 25640309]; H2BC21 (BioGRID) [PMID 16307923, 21443952, 24837678]; H2BC3 (BioGRID) [PMID 19410543, 35938192, 37633270]; H3C13 (BioGRID) [PMID 21443952]; H3C14 (BioGRID) [PMID 21443952]; H3C15 (BioGRID) [PMID 21443952]; H4C1 (BioGRID) [PMID 21443952, 30804502]; H4C11 (BioGRID) [PMID 21443952, 30804502]; H4C12 (BioGRID) [PMID 21443952, 30804502]; H4C13 (BioGRID) [PMID 21443952, 30804502]; H4C14 (BioGRID) [PMID 21443952, 30804502]; H4C15 (BioGRID) [PMID 21443952, 30804502]; H4C16 (BioGRID) [PMID 21443952, 30804502]; H4C2 (BioGRID) [PMID 21443952, 30804502]; H4C3 (BioGRID) [PMID 21443952, 30804502]; H4C4 (BioGRID) [PMID 21443952, 30804502]; H4C5 (BioGRID) [PMID 21443952, 30804502]; H4C6 (BioGRID) [PMID 21443952, 30804502]; H4C8 (BioGRID) [PMID 21443952, 30804502]; H4C9 (BioGRID) [PMID 21443952, 30804502].
RNF20 interacts with HDAC1 (BioGRID) [PMID 35831314]; HEXIM1 (BioGRID) [PMID 29845934]; HNRNPF (BioGRID) [PMID 27557628]; HNRNPK (BioGRID) [PMID 35831314]; HSF1 (BioGRID) [PMID 30649429]; HTT (IntAct/BioGRID) [PMID 17500595, 23275563, 32814053]; HUWE1 (IntAct) [PMID 19214193]; IL36A (IntAct/BioGRID) [PMID 26186194, 28514442, 33961781]; IMPDH2 (BioGRID) [PMID 35831314]; INSYN1 (BioGRID) [PMID 33961781]; INSYN2A (IntAct/BioGRID) [PMID 28514442, 33961781]; ISL1 (BioGRID) [PMID 31186351]; ITSN2 (BioGRID) [PMID 22558309]; KDF1 (BioGRID) [PMID 32239614]; KIF11 (BioGRID) [PMID 27557628]; KIF5B (BioGRID) [PMID 22863883]; KXD1 (BioGRID) [PMID 33961781]; LLGL2 (IntAct/BioGRID) [PMID 26496610]; LMNA (BioGRID) [PMID 35831314]; LRRK2 (IntAct) [PMID 31046837]; MARCKS (BioGRID) [PMID 30942445]; MED21 (IntAct/BioGRID) [PMID 28514442, 33961781]; MED23 (IntAct/BioGRID) [PMID 25281560]; MOB3C (BioGRID) [PMID 37536630]; MOCS3 (DIP) [PMID 21209336].
RNF20 interacts with MSL1 (BioGRID) [PMID 24837678]; MSL2 (BioGRID) [PMID 24837678]; MYC (BioGRID) [PMID 29467282, 36424410]; MYO1E (BioGRID) [PMID 22939629]; NCBP1 (IntAct/BioGRID) [PMID 32296183]; NCBP2 (BioGRID) [PMID 29395067]; NSUN2 (DIP) [PMID 21209336]; NTRK1 (BioGRID) [PMID 25921289]; NUP160 (DIP) [PMID 21209336]; NUP62 (BioGRID) [PMID 33961781]; NXF1 (DIP) [PMID 21209336]; OAZ1 (IntAct/BioGRID) [PMID 26496610]; OLFM3 (IntAct/BioGRID) [PMID 28514442, 33961781]; ONECUT1 (BIND) [PMID 14988562]; OTUB1 (BioGRID) [PMID 35831314]; PA2G4 (BioGRID) [PMID 19037095, 19946338]; PAAF1 (IntAct) [PMID 19214193]; PAF1 (IntAct/BioGRID) [PMID 16307923, 24837678]; PCNA (IntAct/BioGRID) [PMID 26496610]; PGRMC1 (BioGRID) [PMID 31067491]; PLEKHA4 (BioGRID) [PMID 31091453]; PLEKHO2 (IntAct/BioGRID) [PMID 26186194, 28514442, 33961781]; PML (BioGRID) [PMID 34795231]; PMS1 (BioGRID) [PMID 17148452]; POLR2C (BioGRID) [PMID 34079125].
RNF20 interacts with POLR3H (BioGRID) [PMID 33961781]; PRKDC (BioGRID) [PMID 35831314]; PRKN (BioGRID) [PMID 35256949]; PRMT3 (BioGRID) [PMID 35831314]; PRNP (BioGRID) [PMID 36543142]; PRPF19 (BioGRID) [PMID 35271311, 35831314]; PRPF8 (BioGRID) [PMID 31152661]; PSMA7 (IntAct) [PMID 19214193]; PSMC1 (IntAct) [PMID 19214193]; PSMC2 (IntAct) [PMID 19214193]; PSMC3 (IntAct) [PMID 19214193]; PSMC4 (IntAct) [PMID 19214193]; PSMC5 (IntAct) [PMID 19214193]; PSMD1 (IntAct) [PMID 19214193]; PSMD10 (IntAct) [PMID 19214193]; PSMD11 (IntAct) [PMID 19214193]; PSMD12 (IntAct) [PMID 19214193]; PSMD13 (BioGRID) [PMID 35831314]; PSMD14 (IntAct/BioGRID) [PMID 19214193, 30745168]; PSMD2 (IntAct) [PMID 19214193]; PSMD3 (IntAct/BioGRID) [PMID 19214193, 35831314]; PSMD5 (IntAct) [PMID 19214193]; PSMD6 (IntAct) [PMID 19214193]; PSMD7 (IntAct/BioGRID) [PMID 19214193, 26186194, 28514442, 33961781]; PTPN11 (BioGRID) [PMID 35831314].
RNF20 interacts with RAB6B (IntAct/BioGRID) [PMID 28514442, 33961781]; RAD50 (BioGRID) [PMID 35831314]; RAD51 (BioGRID) [PMID 37230987]; RANGAP1 (DIP) [PMID 21209336]; RB1CC1 (IntAct/BioGRID) [PMID 25640309]; RBM12 (BioGRID) [PMID 35271311]; RBM12B (BioGRID) [PMID 33961781]; RBPJ (IntAct/BioGRID) [PMID 26496610]; RBPMS (BioGRID) [PMID 34133714]; RHOBTB1 (BioGRID) [PMID 31871319]; RNF126 (BioGRID) [PMID 26508657]; RNF40 (IntAct/BioGRID) [PMID 16307923, 19410543, 21329877, 21362549, 22155569, 24441044 and 8 more]; RPL35A (BioGRID) [PMID 33961781]; RPS3 (BioGRID) [PMID 27557628]; RPS6KB1 (BioGRID) [PMID 35831314]; RYBP (IntAct) [PMID 34316702]; S100P (BioGRID) [PMID 33961781]; SERBP1 (DIP/BioGRID) [PMID 21209336, 33961781]; SGF29 (BioGRID) [PMID 33961781]; SHTN1 (BioGRID) [PMID 35831314]; SIPA1L2 (BioGRID) [PMID 33961781]; SIRT6 (BioGRID) [PMID 24169447, 34244565]; SLAIN2 (IntAct/BioGRID) [PMID 26496610]; SLX4IP (IntAct/BioGRID) [PMID 19596235]; SMG7 (BioGRID) [PMID 29395067].
RNF20 interacts with SMURF2 (BioGRID) [PMID 22231558, 33097595]; SNAI1 (BioGRID) [PMID 33364200]; SNAP29 (IntAct/BioGRID) [PMID 26186194, 28514442, 33961781]; STAU1 (BioGRID) [PMID 23125841]; STUB1 (BioGRID) [PMID 35831314]; SUMO2 (BioGRID) [PMID 32786267]; SUPT16H (BioGRID) [PMID 24357716]; SUPT5H (BioGRID) [PMID 29395067]; SUPT6H (BioGRID) [PMID 24441044]; SYCE1 (BioGRID) [PMID 33961781]; TACC3 (IntAct/BioGRID) [PMID 32296183]; TCP10L (IntAct/BioGRID) [PMID 28514442, 33961781]; TERF2IP (BioGRID) [PMID 34079125]; TEX13A (IntAct/BioGRID) [PMID 28514442, 33961781]; THUMPD3 (BioGRID) [PMID 35831314]; TIPARP (BioGRID) [PMID 35439318]; TIPRL (BioGRID) [PMID 35831314]; TP53 (IntAct/BioGRID) [PMID 16337599, 19410543, 31152661, 33868474, 34795231]; TPM3 (BioGRID) [PMID 27557628]; TRAF2 (BioGRID) [PMID 35831314]; TRAIP (BioGRID) [PMID 26781088]; TRIM14 (BioGRID) [PMID 29053956]; TRIM28 (BioGRID) [PMID 29955894]; TRIM67 (BioGRID) [PMID 36215168]; TSNAX (IntAct/BioGRID) [PMID 26496610].
RNF20 interacts with TXNDC5 (IntAct/BioGRID) [PMID 26344197, 30021884]; UBA1 (IntAct) [PMID 19410543]; UBA5 (BioGRID) [PMID 33961781]; UBB (IntAct) [PMID 19410543]; UBC (BioGRID) [PMID 17550899]; UBE2A (IntAct/BioGRID) [PMID 19410543, 21443952, 24837678, 25582440, 28031328, 37633270]; UBE2B (IntAct/BioGRID) [PMID 19410543, 21443952, 25582440, 27569044, 28514442, 33961781 and 1 more]; UBE2D2 (BioGRID) [PMID 29643511]; UBE2E1 (IntAct/BioGRID) [PMID 16307923, 35831314]; UBE2I (BioGRID) [PMID 34133714]; UBE2L3 (BioGRID) [PMID 19037095, 29643511]; UCHL5 (BioGRID) [PMID 26344197]; UNC45A (BioGRID) [PMID 26344197]; UPF1 (BioGRID) [PMID 35831314]; URM1 (IntAct/DIP) [PMID 21209336]; USHBP1 (IntAct/BioGRID) [PMID 25416956]; USP15 (DIP/BioGRID) [PMID 21209336, 24526689, 33961781]; USP47 (DIP) [PMID 21209336]; USP9Y (IntAct) [PMID 19214193]; VIRMA (BioGRID) [PMID 29395067, 29507755]; WAC (IntAct/BioGRID) [PMID 21329877, 27557628, 28514442, 33961781]; WASHC3 (IntAct/BioGRID) [PMID 28514442, 33961781]; WHAMMP3 (BioGRID) [PMID 33961781]; XPNPEP1 (BioGRID) [PMID 26344197]; XRCC3 (IntAct/BioGRID) [PMID 25640309].
RNF20 interacts with YWHAQ (BioGRID) [PMID 23444366]; ZDHHC17 (IntAct/BioGRID) [PMID 24705354]; ZDHHC5 (IntAct) [PMID 31402609]; ZRANB1 (BioGRID) [PMID 35944360]; ZSCAN4 (BioGRID) [PMID 29477841].
RNF20 is in a complex with RNF40 (CORUM) [PMID 16307923]; UBE2E1 (CORUM) [PMID 16307923].